Transcription factor: Notch1 (notch 1)
Species: Mus musculus
Database: TFLink, small-scale evidence

Targets (24):
- Casp3 (caspase 3): chromatin immunoprecipitation assay, inferred by curator [GTRD, TRRUST]; PMID 15068794, 29087512, 27924024
- Ccnd1 (cyclin D1): inferred by curator [TRRUST]; PMID 29087512, 18297084
- Ccne1 (cyclin E1): chromatin immunoprecipitation assay, inferred by curator [GTRD, TRRUST]; PMID 29087512, 18297084, 27924024
- Cdkn1a (cyclin dependent kinase inhibitor 1A): inferred by curator [TRRUST]; PMID 11432830, 29087512, 20068187
- Ctnnb1 (catenin beta 1): chromatin immunoprecipitation assay, inferred by curator [GTRD, TRRUST]; PMID 29087512, 27924024, 20068187
- Dll4 (delta like canonical Notch ligand 4): inferred by curator [TRRUST]; PMID 22679110, 29087512
- Dtx1 (deltex 1, E3 ubiquitin ligase): chromatin immunoprecipitation assay, inferred by curator [GTRD, TRRUST]; PMID 29087512, 27924024, 18635581
- Efnb2 (ephrin B2): chromatin immunoprecipitation assay, inferred by curator [GTRD, TRRUST]; PMID 17336907, 29087512, 27924024
- Gata2 (GATA binding protein 2): inferred by curator [TRRUST]; PMID 23267012, 29087512, 11719365
- Hes5 (hes family bHLH transcription factor 5): inferred by curator [TRRUST]; PMID 29087512, 16365048
- Hey1 (hairy/enhancer-of-split related with YRPW motif 1): inferred by curator [TRRUST]; PMID 11741889, 29087512
- Hey2 (hairy/enhancer-of-split related with YRPW motif 2): chromatin immunoprecipitation assay, inferred by curator [GTRD, TRRUST]; PMID 29087512, 27924024, 18545664
- Nfkb1 (nuclear factor of kappa light polypeptide gene enhancer in B cells 1, p105): inferred by curator [TRRUST]; PMID 11591772, 29087512
- Nrarp (Notch-regulated ankyrin repeat protein): chromatin immunoprecipitation assay, inferred by curator [GTRD, TRRUST]; PMID 11783997, 29087512, 27924024
- Pax7 (paired box 7): inferred by curator [TRRUST]; PMID 29087512, 22493066
- Rbpj (recombination signal binding protein for immunoglobulin kappa J region): chromatin immunoprecipitation assay, inferred by curator [GTRD, TRRUST]; PMID 29087512, 27924024, 9374409
- Runx2 (runt related transcription factor 2): chromatin immunoprecipitation assay, inferred by curator [GTRD, TRRUST]; PMID 29087512, 18297084, 27924024
- Scgb3a2 (secretoglobin, family 3A, member 2): inferred by curator [TRRUST]; PMID 22797898, 29087512
- Smarcc1 (SWI/SNF related BAF chromatin remodeling complex subunit C1): chromatin immunoprecipitation assay, inferred by curator [GTRD, TRRUST]; PMID 29087512, 27924024, 11504912
- Sox9 (SRY (sex determining region Y)-box 9): inferred by curator [TRRUST]; PMID 25004243, 29087512
- Sp7 (Sp7 transcription factor 7): chromatin immunoprecipitation assay, inferred by curator [GTRD, TRRUST]; PMID 29087512, 18297084, 27924024
- Spi1 (Spi-1 proto-oncogene): chromatin immunoprecipitation assay, inferred by curator [GTRD, TRRUST]; PMID 29087512, 12759431, 27924024
- Tcf3 (transcription factor 3): chromatin immunoprecipitation assay, inferred by curator [GTRD, TRRUST]; PMID 9528794, 29087512, 27924024
- Tcf7l1 (transcription factor 7 like 1 (T cell specific, HMG box)): inferred by curator [TRRUST]; PMID 9528794, 29087512
